# hypophosphatemic nephrolithiasis/osteoporosis 2

Organism: Homo sapiens
Source: GenCC gene-disease validity submissions

Genes (1):
- NHERF1 (NHERF family PDZ scaffold protein 1): moderate (autosomal dominant, Ambry Genetics); limited (autosomal dominant, Labcorp Genetics (formerly Invitae)) PMID:18784102 PMID:31821448; limited (unknown, Laboratory for Molecular Medicine); limited (autosomal dominant, PanelApp Australia) PMID:18784102

Identifier: MONDO:0012851
